GO term: sesquiterpenoid metabolic process
Species: Mus musculus
Database: Gene Ontology annotations
Description: The chemical reactions and pathways involving sesquiterpenoid compounds, terpenoids with three isoprene units.
Identifier: GO:0006714
Synonyms: sesquiterpenoid metabolism
Parent terms: is a terpenoid metabolic process
Aspect: biological process
Evidence codes: ISO sequence orthology

Genes annotated directly (1):
- Aldh3a2 (aldehyde dehydrogenase family 3, subfamily A2): involved in, ISO
